Organism: Sus scrofa
Source: Gene Ontology annotations
Aspect: cellular component
Evidence codes: IBA biological aspect of ancestor; IEA electronic annotation

Genes annotated directly (1):
- DNAI4: part of, IBA; IEA

Genes annotated directly: part of, IEA (8):
DNAH12, DNAH2, DNAH5, DNAH7, DNAI2, DNAI3, DRC1, DRC2

Further genes annotated to more specific terms (6):
DNAAF19, DNAH1, DNAH17, DNAH9, DNAI1, NME8

GO term: axonemal dynein complex
A dynein complex found in eukaryotic cilia and flagella; the motor domain heads interact with adjacent microtubules to generate a sliding force which is converted to a bending motion.
Identifier: GO:0005858
Parent terms: is a dynein complex; part of axoneme
Child terms with annotated genes: inner dynein arm (5); outer dynein arm (7)
